Set: regulation of chromatin organization
Species: Homo sapiens
Database: Harmonizome dataset GO Biological Process Annotations 2023
Description: Any process that modulates the frequency, rate or extent of chromatin organization. (Gene Ontology, GO_1902275)
Link: http://amigo.geneontology.org/amigo/term/GO_1902275
Set type: biological process
Association: gene-biological process associations from curated gene annotations
Measurement: association by literature curation

Genes (28):
TAL1, MSL2, LSM11, ALKBH4, KANSL3, DPPA3, KAT8, MSL1, ZNF445, PHF20, METTL4, MSL3, RLIM, OGT, TLK1, KANSL2, WDR5, SETD1A, TLK2, HCFC1, MCRS1, KANSL1, MLLT3, MBD3L2, MKI67,
HNRNPU, SSRP1, SETD5
